Organism: Homo sapiens
Source: ScType database
Tissue: Liver

Expressed markers (4):
- Elane1
- CD14 (CD14 molecule)
- FCGR3B (Fc gamma receptor IIIb)
- FCGR3A (Fc gamma receptor IIIa)

Cell type: Monocytes, Liver
